GO term: T-helper 17 cell lineage commitment
Species: Sus scrofa
Database: Gene Ontology annotations
Description: The process in which a CD4-positive, alpha-beta T cell becomes committed to becoming a T-helper 17 cell, a CD4-positive, alpha-beta T cell with the phenotype RORgamma-t-positive that produces IL-17.
Identifier: GO:0072540
Synonyms: T-helper 17 cell fate commitment; Th17 cell lineage commitment; Th17 fate commitment
Parent terms: is a T-helper cell lineage commitment; part of T-helper 17 cell differentiation
Aspect: biological process
Evidence codes: IEA electronic annotation; ISS sequence or structural similarity

Genes annotated directly (3):
- IL6 (interleukin 6): involved in, IEA; ISS
- STAT3 (signal transducer and activator of transcription 3): involved in, ISS
- IL6R (interleukin 6 receptor): involved in, ISS

Genes annotated directly: involved in, IEA (4):
IRF4, SLAMF6, BATF, LY9
